Organism: Mus musculus
Source: Gene Ontology annotations
Aspect: molecular function
Evidence codes: IBA biological aspect of ancestor; IDA direct assay; IEA electronic annotation; IMP mutant phenotype; ISO sequence orthology; ISS sequence or structural similarity

Genes annotated directly (7):
- Dusp10: enables, IDA (has input Mapk1; has input Mapk3; has input Mapk9) PMID:25772234; ISS; IEA; ISO
- Dusp13b: enables, IBA
- Dusp26: enables, IBA
- Dusp29: enables, IMP PMID:32639872; IBA
- Dusp3: enables, IBA; ISO
- Dusp4: enables, IEA
- Styxl2 (serine/threonine/tyrosine interacting like 2): enables, IBA

Further genes annotated to more specific terms (12):
- Dusp1
- Dusp14
- Dusp16
- Dusp18
- Dusp2
- Dusp21
- Dusp5
- Dusp6
- Dusp7
- Dusp8
- Dusp9
- Ppa1 (pyrophosphatase (inorganic) 1)

GO term: MAP kinase phosphatase activity
Catalysis of the reaction: a phosphorylated MAP kinase + H2O = a MAP kinase + phosphate.
Identifier: GO:0033549
Synonyms: MAPK phosphatase activity
Parent terms: is a phosphoprotein phosphatase activity
Child terms with annotated genes: MAP kinase tyrosine/serine/threonine phosphatase activity (13); MAP kinase tyrosine phosphatase activity (4); MAP kinase serine/threonine phosphatase activity (2)
